Organism: Mus musculus
Source: Enrichr library MGI Mammalian Phenotype Level 4 2024
Set type: genes associated with a phenotype
Resource: http://www.informatics.jax.org/

Genes (107):
Rel, Sema3a, Nrp1, Was, Nfkb1, St6gal1, Marco, Lgals3, Traf4, Cd274, CCL13, Mmp14, Sting1, Map3k14, Sucnr1, Ptx3, Scarf1, Cmklr1, Tlr7, Cgas, Ccr6, Mir155, Sell, Il21r, Capg,
Sigirr, Unc93b1, Pla2g2d, Tirap, Lpar2, Rigi, Nlrp3, IGHA1, Ptpn22, Cln3, Cd200r1, Bcl10, Malt1, Fgl2, Clec7a, Il2rg, Samsn1, Ccr7, Mmp9, Adam17, Ifih1, Stk4, Flt3, F11r, Ifng,
Runx3, Rxra, Tlr5, Cx3cr1, Rras, Snx8, Chi3l1, Ctse, Plcg2, Map4k1, Xcr1, Tlr3, Ticam1, Pdcd1lg2, Havcr1, Ciita, Jak3, Apoe, Tlr9, Lyn, Slc7a11, Myd88, Cd40, Ccl22, Nlrp10,
Mavs, Tlr2, Il15, Ido1, Arih2, Gadd45b, Batf3, HLA-DQB1, Gpnmb, Adora2b, Dock8, Tank, Azi2, Skap2, Fscn1, Cd302, Traf6, Cx3cl1, Tyrobp, Peli3, Hsp90aa1, Oxsr1, Mycl, Plxna1, Rassf5,
Ada, Zbtb46, Eif2ak4, Ifnar1, Vamp8, Trpm4, Foxp3

Gene list: Abnormal Dendritic Cell Physiology MP:0002376
